# regulation of hydrogen peroxide metabolic process (GO:0010310)

Organism: Drosophila melanogaster
Source: FlyEnrichr library GO Biological Process GeneRIF Predicted zscore
Set type: genes predicted for the term from their co-expression with genes already linked to it

Genes (64):
- LpR1 (Lipophorin receptor 1)
- Marf (Mitochondrial assembly regulatory factor)
- Pmi (Pmi)
- ATPsynF (ATP synthase, subunit F)
- bgm (bubblegum)
- nec (necrotic)
- Aldh (Aldehyde dehydrogenase)
- Mlp84B (Muscle LIM protein at 84B)
- Sod1 (Superoxide dismutase 1)
- Eno (Enolase)
- eas (easily shocked)
- SdhB (Succinate dehydrogenase, subunit B (iron-sulfur))
- pyd3 (pyd3)
- D2hgdh (D-2-hydroxyglutaric acid dehydrogenase)
- Rim2 (Replication in mitochondria 2)
- mAcon1 (Mitochondrial aconitase 1)
- Zasp66 (Z band alternatively spliced PDZ-motif protein 66)
- Sesn (Sestrin)
- HDAC6 (Histone deacetylase 6)
- mlt (mulet)
- scu (scully)
- Prx3 (Peroxiredoxin 3)
- whd (withered)
- CG6178 (uncharacterized protein)
- Amph (Amphiphysin)
- glob1 (globin 1)
- Scsalpha1 (Succinyl-coenzyme A synthetase alpha subunit 1)
- mtrm (matrimony)
- Pink1 (PTEN-induced putative kinase 1)
- sun (stunted)
- Idh (Isocitrate dehydrogenase)
- speck (speck)
- Mpc1 (Mitochondrial pyruvate carrier)
- Iris (iris)
- gnu (giant nuclei)
- Idgf4 (Imaginal disc growth factor 4)
- eIF1A (eukaryotic translation initiation factor 1A)
- Gpdh1 (Glycerol-3-phosphate dehydrogenase 1)
- Mtpbeta (Mitochondrial trifunctional protein beta subunit)
- Irk2 (Inwardly rectifying potassium channel 2)
- Jabba (jabba)
- Indy (I'm not dead yet)
- Pkg21D (Protein kinase, cGMP-dependent at 21D)
- fbl (fumble)
- PGRP-LC (Peptidoglycan recognition protein LC)
- porin (porin)
- Desat1 (Desaturase 1)
- Efr (ER GDP-fucose transporter)
- Nurf-38 (Nucleosome remodeling factor - 38kD)
- Fdh (Formaldehyde dehydrogenase)
- Oda (Ornithine decarboxylase antizyme)
- Tps1 (Trehalose-6-phosphate synthase 1)
- Vha13 (Vacuolar H[+] ATPase 13kD subunit)
- Lsd-2 (Lipid storage droplet-2)
- Alas (Aminolevulinate synthase)
- betaTub97EF (beta-Tubulin at 97EF)
- RFeSP (Rieske iron-sulfur protein)
- Rheb (Ras homolog enriched in brain)
- BigH1 (Histone H1 variant BigH1)
- Syx13 (Syntaxin 13)
- mino (minotaur)
- mxt (mextli)
- SPE (Spatzle-Processing Enzyme)
- Acsl (Acyl-CoA synthetase long-chain)
